Organism: Homo sapiens
Source: Harmonizome dataset CCLE Cell Line Proteomics
Set type: cell line
Association: gene-cell line associations by differential expression of genes across cell lines
Measurement: protein expression by mass spectrometry

Genes (326):
CCNT1 BCL2L13 CTHRC1 TAX1BP3 PRXL2B HBA1 RAD17 WIPI2 C1orf21 PALM EWSR1 ICOSLG MGST1 SSNA1 CPSF7 ZBTB48 PPP5C RPL7A MYBL2 RAB39B PSMG4 CHRAC1 TOMM20 MKRN1 TSLIG3C
ABHD4 CEP89 RTL8C ARHGAP30 METTL17 TSPAN9 TKFC MBTPS2 DKK1 CCDC12 DGUOK PKM TAGLN3 TSNAX CRTC3 NSRP1 HNRNPC TRIQK DNM1L PLOD1 NUP153 FAM110A TRAM2 ASXL1 HLA-DRB1
NAB1 SFN TRIM36 SDHA PLCB3 KDELR3 TBC1D5 REPIN1 TMEM167A CIAO2A BCKDHA ASCC1 RCOR2 PLEKHA3 APC RALY RAB3GAP2 TMEM41B PEX1 CWF19L2 PGM5 LSM14B LMAN2L LIMK2 SUMF2
SIRAL1 CLASP1 FDX1 RPS21 CCDC77 TXNDC12 HMOX2 FTL UQCC6 COX5B PA2G4 CFAP97 AIRIM MCM2 INTS9 NEURL4 PHKA2 WDFY1 SEPTIN5 CHEK1 CCDC85C GLUD1 DDX12P MXRA5 PRPF6
DCAF1 MDH1 POLR1E THYN1 SERINC1 ANO6 TLE1 ITFG2 TMEM94 CBX2 ZMAT2 HMCES GBP2 CEP162 PCF11 HLA-C ATP5IF1 CA2 LPCAT2 PCYOX1 DUSP22 MYH11 TEPSIN CYB5B CUEDC1
CCNL2 FIZ1 CHURC1 CYP4F12 ASXL3 MAGEC1 TRIM56 PCGF6 SH3BGRL3 AKAP5 CRYAB TCL1A PALS1 KTI12 HNRNPD MUC4 SOX2 CDCA3 GRB10 CDV3 DDX59 RBBP7 MRPL35 RPL13A SPIN4
CKAP4 DNPH1 EIF3B UQCRC2 PDHX OCRL TAF4 KNSTRN PIAS2 FLII FZD7 SSB CLSPN COQ8B KNL1 FOXM1 LIX1L ELMO3 KLF10 KCNAB2 TMPO EML2 NDUFS4 SNCB LDHA
NTPCR ZNF346 NDUFA6 PIP4K2A MOB3A LMBR1 STK38L SLC6A6 TPP2 IMPDH1 RPN2 RMC1 RPL5 NIN ATP2A3 CCDC167 ITSN2 USP16 TGFB2 SPATS2L PTCD3 TEX30 PHYKPL CNOT11 ARHGEF17
UGT1A6 ZNF787 NEDD4 WDR82 DACH1 DYNC1I2 ARHGAP31 UGDH DOCK4 IFT25 DDX19A UBXN2B CENPL CDT1 AIF1L AVL9 SNTA1 SLC52A2 FHL1 FYN ZNF654 HSD17B12 CPE PTRHD1 GCDH
ERO1A AHSG SLIRP RNF214 MYLK VPS28 NPC1 TMBIM1 CSNK1D GRIPAP1 ARK2N NSL1 TUB SF3A2 FOLR1 PCMT1 FOXO1 PTPN11 TAF10 CDC50B ZC3H10 POMGNT2 PSMD11 SDF2L1 MRE11
NGFR PPIL2 ATP5MK TMCO6 NACA NASP IFT88 MTERF4 DNAJC19 TP53I3 SH2B1 RPL9 DLAT MDK MARS1 GABPB1 ACAT2 CDS1 S100A10 DPY19L3 PRPSAP1 ATAD1 RPSA OSGEPL1 FAM241B
GTF2H4 TSN LDAF1 CBX4 PAAF1 CEP85 CTSA BAZ2A ATG12 NARF TMA16 IFIT2 GLOD4 NEK7 PADI3 OGFOD1 ZNF496 INPP5D BASP1 DR1 PGM1 ZNF629 HMGXB3 PCCA MCTP2
TBCEL CCDC137 RAVER2 CBX8 H1-5 BTRC IRAK4 ILKAP ATXN3 ANAPC11 UBE2F NADSYN1 ZCCHC3 AZF1 KARS1 CAMKK1 EXOSC1 SMNDC1 SLF2 RDH13 POLR2M KRT12 PARP2 LZTS3 ASAH1
TNFRSF1A

Gene set: HUPT3_PANCREAS
Pancreatic Adenocarcinoma cell line (Cancer Cell Line Encyclopedia)
Link: https://depmap.org/portal/cell_line/HUPT3_PANCREAS
